Organism: Homo sapiens
Source: DisGeNET, curated associations
Class: Disease or Syndrome

Associated genes (70):
- TM6SF2 (transmembrane 6 superfamily member 2): score 0.60; CTD, GENOMICS_ENGLAND; 2 papers
- PNPLA3 (patatin like domain 3, 1-acylglycerol-3-phosphate O-acyltransferase): score 0.50; CTD; 3 papers
- CYP2E1 (cytochrome P450 family 2 subfamily E member 1): score 0.40; CTD; 1 papers
- LEP (leptin): score 0.40; CTD; 1 papers
- NFE2L2 (NFE2 like bZIP transcription factor 2): score 0.40; CTD; 1 papers
- PPARA (peroxisome proliferator activated receptor alpha): score 0.40; CTD; 1 papers
- ADIPOQ (adiponectin, C1Q and collagen domain containing): score 0.40; CTD; 1 papers
- NR1H4 (nuclear receptor subfamily 1 group H member 4): score 0.40; CTD; 1 papers
- SIRT1 (sirtuin 1): score 0.40; CTD; 1 papers
- FGF21 (fibroblast growth factor 21): score 0.40; CTD; 2 papers
- PPARD (peroxisome proliferator activated receptor delta): score 0.38; CTD; 2 papers
- SREBF1 (sterol regulatory element binding transcription factor 1): score 0.38; CTD; 2 papers
- CAT (catalase): score 0.37; CTD; 1 papers
- LDLR (low density lipoprotein receptor): score 0.37; CTD; 3 papers
- XBP1 (X-box binding protein 1): score 0.37; CTD; 1 papers
- FAS (Fas cell surface death receptor): score 0.36; CTD; 1 papers
- GNMT (glycine N-methyltransferase): score 0.35; CTD; 1 papers
- CPT1A (carnitine palmitoyltransferase 1A): score 0.34; CTD; 1 papers
- NR5A2 (nuclear receptor subfamily 5 group A member 2): score 0.34; CTD; 1 papers
- TGFB1 (transforming growth factor beta 1): score 0.34; CTD; 1 papers
- PEMT (phosphatidylethanolamine N-methyltransferase): score 0.34; CTD; 1 papers
- AHR (aryl hydrocarbon receptor): score 0.33; CTD; 1 papers
- GSTM1 (glutathione S-transferase mu 1): score 0.33; CTD; 1 papers
- GSTP1 (glutathione S-transferase pi 1): score 0.33; CTD; 1 papers
- IL1A (interleukin 1 alpha): score 0.33; CTD; 1 papers
- JAK2 (Janus kinase 2): score 0.33; CTD; 1 papers
- PRKCA (protein kinase C alpha): score 0.33; CTD; 1 papers
- ALDH2 (aldehyde dehydrogenase 2 family member): score 0.32; CTD; 1 papers
- CD14 (CD14 molecule): score 0.32; CTD; 1 papers
- ABCC2 (ATP binding cassette subfamily C member 2): score 0.32; CTD; 1 papers
- ACE (angiotensin I converting enzyme): score 0.32; CTD; 1 papers
- GSTT1 (glutathione S-transferase theta 1): score 0.32; CTD; 1 papers
- PTEN (phosphatase and tensin homolog): score 0.32; CTD; 1 papers
- KLB (klotho beta): score 0.32; CTD; 1 papers
- NQO1 (NAD(P)H quinone dehydrogenase 1): score 0.31; CTD; 1 papers
- FOLR2 (folate receptor beta): score 0.31; CTD; 1 papers
- GSTA1 (glutathione S-transferase alpha 1): score 0.31; CTD; 1 papers
- IL4 (interleukin 4): score 0.31; CTD; 1 papers
- LIF (LIF interleukin 6 family cytokine): score 0.31; CTD; 1 papers
- PDK4 (pyruvate dehydrogenase kinase 4): score 0.31; CTD; 1 papers
- PRKCD (protein kinase C delta): score 0.31; CTD; 1 papers
- PRKCE (protein kinase C epsilon): score 0.31; CTD; 1 papers
- VLDLR (very low density lipoprotein receptor): score 0.31; CTD; 1 papers
- ADH1A (alcohol dehydrogenase 1A (class I), alpha polypeptide): score 0.30; CTD; 1 papers
- ADH1B (alcohol dehydrogenase 1B (class I), beta polypeptide): score 0.30; CTD; 1 papers
- ADH4 (alcohol dehydrogenase 4 (class II), pi polypeptide): score 0.30; CTD; 1 papers
- AHCY (adenosylhomocysteinase): score 0.30; CTD; 1 papers
- ALDH1A1 (aldehyde dehydrogenase 1 family member A1): score 0.30; CTD; 1 papers
- ALDH1B1 (aldehyde dehydrogenase 1 family member B1): score 0.30; CTD; 1 papers
- SCARB1 (scavenger receptor class B member 1): score 0.30; CTD; 1 papers
- CSF2 (colony stimulating factor 2): score 0.30; CTD; 1 papers
- CYP1A2 (cytochrome P450 family 1 subfamily A member 2): score 0.30; CTD; 1 papers
- CYP17A1 (cytochrome P450 family 17 subfamily A member 1): score 0.30; CTD; 1 papers
- F2 (coagulation factor II, thrombin): score 0.30; CTD; 1 papers
- IL3 (interleukin 3): score 0.30; CTD; 1 papers
- MMP1 (matrix metallopeptidase 1): score 0.30; CTD; 1 papers
- SERPINB2 (serpin family B member 2): score 0.30; CTD; 1 papers
- ABCB4 (ATP binding cassette subfamily B member 4): score 0.30; CTD; 1 papers
- PRF1 (perforin 1): score 0.30; CTD; 1 papers
- PRKACA (protein kinase cAMP-activated catalytic subunit alpha): score 0.30; CTD; 1 papers
- RAG2 (recombination activating 2): score 0.30; CTD; 1 papers
- RDX (radixin): score 0.30; CTD; 1 papers
- TNFRSF1B (TNF receptor superfamily member 1B): score 0.30; CTD; 1 papers
- IKBKG (inhibitor of nuclear factor kappa B kinase regulatory subunit gamma): score 0.30; CTD; 1 papers
- STC2 (stanniocalcin 2): score 0.30; CTD; 1 papers
- ALDH4A1 (aldehyde dehydrogenase 4 family member A1): score 0.30; CTD; 1 papers
- B3GAT1 (beta-1,3-glucuronyltransferase 1): score 0.30; CTD; 1 papers
- EIF2AK1 (eukaryotic translation initiation factor 2 alpha kinase 1): score 0.30; CTD; 1 papers
- TRIB3 (tribbles pseudokinase 3): score 0.30; CTD; 1 papers
- LAMA1 (laminin subunit alpha 1): score 0.30; CTD; 1 papers

Disease: Non-alcoholic Fatty Liver Disease
UMLS: C0400966
